Relations of Homo sapiens MRPS24 in curated interaction databases, through Pathway Commons

MRPS24 interacts with AARS2 (BioGRID) [PMID 33961781, 34079125]; ABT1 (BioGRID) [PMID 33961781]; ACAD10 (BioGRID) [PMID 33961781]; ACAD9 (BioGRID) [PMID 32877691]; ACSF2 (BioGRID) [PMID 33961781]; ACSF3 (BioGRID) [PMID 33961781]; ACSM3 (BioGRID) [PMID 33961781]; AIFM1 (IntAct/BioGRID) [PMID 29568061, 34079125]; AMOT (IntAct/BioGRID) [PMID 24981860]; AMOTL1 (BioGRID) [PMID 24981860]; APOBEC3D (BioGRID) [PMID 33961781]; APP (BioGRID) [PMID 21832049]; ARMC8 (IntAct/BioGRID) [PMID 28514442, 33961781]; ATAD3A (IntAct) [PMID 22453275]; ATP5MF (BioGRID) [PMID 24981860]; AUH (BioGRID) [PMID 32877691]; AURKAIP1 (IntAct/BioGRID) [PMID 28514442, 29568061, 32737313, 33961781]; BCKDHA (BioGRID) [PMID 33961781]; C1QBP (BioGRID) [PMID 32877691]; C8orf82 (BioGRID) [PMID 32877691]; CBX6 (BioGRID) [PMID 33961781]; CCDC59 (IntAct/BioGRID) [PMID 28514442, 33961781]; CCDC90B (BioGRID) [PMID 32877691]; CCNF (BioGRID) [PMID 36114006]; CDC14B (BioGRID) [PMID 27432908].
MRPS24 interacts with CDK5RAP1 (BioGRID) [PMID 33961781]; CELF1 (BioGRID) [PMID 29395067]; CFTR (IntAct) [PMID 36012204]; CHCHD1 (IntAct/BioGRID) [PMID 32737313, 32877691]; CHDH (BioGRID) [PMID 33961781]; CLPB (BioGRID) [PMID 32877691]; CLPP (BioGRID) [PMID 31056398, 32628020]; COX14 (IntAct/BioGRID) [PMID 29568061]; COX15 (BioGRID) [PMID 32877691]; COX8A (BioGRID) [PMID 34079125]; CPS1 (BioGRID) [PMID 33961781]; CRYZ (BioGRID) [PMID 32877691]; CS (BioGRID) [PMID 32877691, 34079125]; CTPS2 (BioGRID) [PMID 33961781]; CUL9 (BioGRID) [PMID 31343991]; CYP24A1 (BioGRID) [PMID 33961781]; D2HGDH (BioGRID) [PMID 33961781]; DAP3 (IntAct/BioGRID) [PMID 24981860, 32737313, 33961781]; DARS2 (BioGRID) [PMID 33961781]; DDRGK1 (BioGRID) [PMID 32807901]; DDX28 (BioGRID) [PMID 32877691]; DDX55 (BioGRID) [PMID 33961781]; DDX56 (IntAct/BioGRID) [PMID 17353931]; DHX30 (BioGRID) [PMID 32877691]; DNAJA3 (BioGRID) [PMID 33957083].
MRPS24 interacts with DNAJC19 (BioGRID) [PMID 33957083]; DNAJC28 (BioGRID) [PMID 33957083]; DYNLL1 (BioGRID) [PMID 24981860]; E4F1 (IntAct/BioGRID) [PMID 28514442, 33961781]; ELAC2 (BioGRID) [PMID 33961781]; ELAVL1 (BioGRID) [PMID 29395067]; ERAL1 (BioGRID) [PMID 33961781]; ESRP1 (BioGRID) [PMID 34133714]; EXD2 (BioGRID) [PMID 32877691]; FAM120A (BioGRID) [PMID 33961781]; FASTKD2 (BioGRID) [PMID 32877691]; FASTKD3 (BioGRID) [PMID 32877691]; FASTKD5 (BioGRID) [PMID 32877691]; FECH (BioGRID) [PMID 33961781]; FGF8 (BioGRID) [PMID 33961781]; FZR1 (BioGRID) [PMID 33306668]; GADD45GIP1 (IntAct) [PMID 32737313]; GATD3 (BioGRID) [PMID 32877691]; GFM1 (IntAct/BioGRID) [PMID 32737313, 32877691, 33961781]; GFM2 (BioGRID) [PMID 32877691]; GID4 (BioGRID) [PMID 33961781]; GID8 (BioGRID) [PMID 33961781]; GLI4 (BioGRID) [PMID 33961781]; GLS (BioGRID) [PMID 33961781]; GNL2 (BioGRID) [PMID 33961781].
MRPS24 interacts with GRB7 (IntAct/BioGRID) [PMID 31980649]; GRSF1 (BioGRID) [PMID 29395067, 32877691]; H1-7 (BioGRID) [PMID 33961781]; H2AC11 (BioGRID) [PMID 33961781]; H2AC13 (BioGRID) [PMID 33961781]; H2AC15 (BioGRID) [PMID 33961781]; H2AC16 (BioGRID) [PMID 33961781]; H2AC17 (BioGRID) [PMID 33961781]; HABP4 (BioGRID) [PMID 28695742]; HAUS2 (BioGRID) [PMID 23443559]; HDHD5 (BioGRID) [PMID 33961781]; HECTD3 (IntAct/BioGRID) [PMID 28514442, 33961781]; HINT2 (BioGRID) [PMID 32877691]; HNRNPA1 (BioGRID) [PMID 26186194]; HNRNPU (BioGRID) [PMID 33961781]; HSCB (BioGRID) [PMID 33957083]; HSPD1 (IntAct/BioGRID) [PMID 29568061, 33961781]; HTRA2 (IntAct/BioGRID) [PMID 31617661]; IMMP2L (IntAct/BioGRID) [PMID 31617661]; KBTBD6 (BioGRID) [PMID 33961781]; KBTBD7 (IntAct/BioGRID) [PMID 28514442, 33961781]; KLF12 (IntAct/BioGRID) [PMID 35140242]; KLF4 (IntAct/BioGRID) [PMID 35140242]; LARS2 (BioGRID) [PMID 33961781]; LIN28A (BioGRID) [PMID 33961781].
MRPS24 interacts with LNX1 (BioGRID) [PMID 22087225]; LONP1 (IntAct/BioGRID) [PMID 28514442, 32877691, 33961781]; LRPPRC (BioGRID) [PMID 32877691]; MAEA (BioGRID) [PMID 33961781]; MAFB (BioGRID) [PMID 31822558]; MAST1 (IntAct/BioGRID) [PMID 32707033]; MCAT (BioGRID) [PMID 33961781]; MCCC1 (BioGRID) [PMID 33961781]; MCCC2 (BioGRID) [PMID 33961781]; MCU (BioGRID) [PMID 32877691]; MCUB (BioGRID) [PMID 32877691]; MCUR1 (BioGRID) [PMID 32877691]; MDH2 (BioGRID) [PMID 32877691]; MEPCE (BioGRID) [PMID 29845934]; METTL15 (BioGRID) [PMID 32877691]; METTL17 (BioGRID) [PMID 32877691, 33961781]; MEX3B (BioGRID) [PMID 29395067]; MGST3 (IntAct) [PMID 29568061]; MKLN1 (BioGRID) [PMID 33961781]; MMADHC (IntAct/BioGRID) [PMID 28514442]; MMGT1 (BioGRID) [PMID 27342126]; MMUT (BioGRID) [PMID 33961781]; MRM1 (BioGRID) [PMID 29568061]; MRPL10 (IntAct) [PMID 32737313]; MRPL11 (IntAct/BioGRID) [PMID 32737313, 32877691].
MRPS24 interacts with MRPL12 (IntAct) [PMID 32737313]; MRPL13 (IntAct) [PMID 32737313]; MRPL14 (IntAct) [PMID 32737313]; MRPL15 (IntAct) [PMID 32737313]; MRPL16 (IntAct) [PMID 32737313]; MRPL17 (IntAct) [PMID 32737313]; MRPL18 (BioGRID) [PMID 33961781]; MRPL19 (IntAct) [PMID 32737313]; MRPL2 (IntAct/BioGRID) [PMID 32737313, 33961781]; MRPL20 (IntAct) [PMID 32737313]; MRPL21 (IntAct) [PMID 32737313]; MRPL23 (IntAct) [PMID 32737313]; MRPL24 (IntAct) [PMID 32737313]; MRPL27 (IntAct) [PMID 32737313]; MRPL28 (IntAct) [PMID 32737313]; MRPL3 (IntAct) [PMID 32737313]; MRPL30 (IntAct) [PMID 32737313]; MRPL32 (IntAct) [PMID 32737313]; MRPL33 (IntAct) [PMID 32737313]; MRPL34 (IntAct) [PMID 32737313]; MRPL35 (IntAct) [PMID 32737313]; MRPL36 (IntAct) [PMID 32737313]; MRPL37 (IntAct) [PMID 32737313]; MRPL38 (IntAct) [PMID 32737313]; MRPL39 (IntAct) [PMID 32737313].
MRPS24 interacts with MRPL4 (IntAct) [PMID 32737313]; MRPL40 (IntAct) [PMID 32737313]; MRPL41 (IntAct) [PMID 32737313]; MRPL42 (IntAct) [PMID 32737313]; MRPL43 (IntAct) [PMID 32737313]; MRPL44 (IntAct) [PMID 32737313]; MRPL45 (IntAct) [PMID 32737313]; MRPL46 (IntAct) [PMID 32737313]; MRPL47 (IntAct) [PMID 32737313]; MRPL48 (IntAct) [PMID 32737313]; MRPL49 (IntAct) [PMID 32737313]; MRPL50 (IntAct) [PMID 32737313]; MRPL51 (IntAct) [PMID 32737313]; MRPL53 (IntAct) [PMID 32737313]; MRPL54 (IntAct) [PMID 32737313]; MRPL55 (IntAct) [PMID 32737313]; MRPL57 (IntAct) [PMID 32737313]; MRPL58 (IntAct/BioGRID) [PMID 20186120, 32737313, 32877691]; MRPL9 (IntAct) [PMID 32737313]; MRPS10 (IntAct/BioGRID) [PMID 24981860, 32737313, 33961781]; MRPS11 (IntAct/BioGRID) [PMID 28514442, 32737313, 33961781]; MRPS12 (IntAct/BioGRID) [PMID 32737313, 32877691]; MRPS14 (IntAct/BioGRID) [PMID 24981860, 32737313, 33961781]; MRPS15 (IntAct/BioGRID) [PMID 28514442, 32737313, 33961781]; MRPS16 (IntAct/BioGRID) [PMID 24981860, 32737313, 33961781].
MRPS24 interacts with MRPS17 (IntAct/BioGRID) [PMID 32737313, 33961781]; MRPS18A (IntAct) [PMID 32737313]; MRPS18B (IntAct/BioGRID) [PMID 32737313, 33961781]; MRPS18C (IntAct/BioGRID) [PMID 32737313, 33961781]; MRPS2 (IntAct/BioGRID) [PMID 24981860, 32737313, 33961781]; MRPS21 (IntAct/BioGRID) [PMID 32737313, 33961781]; MRPS22 (IntAct) [PMID 32737313]; MRPS23 (IntAct/BioGRID) [PMID 24981860, 32737313, 33961781]; MRPS25 (IntAct/BioGRID) [PMID 32737313, 33961781]; MRPS26 (IntAct/BioGRID) [PMID 32737313, 32877691, 33961781]; MRPS27 (IntAct/BioGRID) [PMID 28514442, 32737313, 33961781]; MRPS28 (IntAct/BioGRID) [PMID 24981860, 32737313]; MRPS30 (IntAct) [PMID 32737313]; MRPS31 (IntAct/BioGRID) [PMID 24981860, 26186194, 28514442, 32737313, 33961781]; MRPS33 (IntAct/BioGRID) [PMID 32737313, 33961781]; MRPS34 (IntAct/BioGRID) [PMID 28514442, 32737313, 33961781]; MRPS35 (IntAct/BioGRID) [PMID 24981860, 32737313, 33961781]; MRPS5 (IntAct/BioGRID) [PMID 26186194, 32737313, 33961781]; MRPS6 (IntAct/BioGRID) [PMID 32737313, 33961781]; MRPS7 (IntAct/BioGRID) [PMID 32737313, 33961781]; MRPS9 (IntAct/BioGRID) [PMID 24981860, 32737313, 33961781]; MRRF (BioGRID) [PMID 32877691]; MTERF3 (BioGRID) [PMID 32877691]; MTFMT (BioGRID) [PMID 32877691]; MTG1 (BioGRID) [PMID 32877691].
MRPS24 interacts with MTG2 (BioGRID) [PMID 32877691]; MTIF2 (BioGRID) [PMID 32877691, 33961781]; MTIF3 (BioGRID) [PMID 32877691]; MTNAP1 (BioGRID) [PMID 32877691]; MTO1 (BioGRID) [PMID 33961781]; MTRES1 (BioGRID) [PMID 32877691]; MTRF1 (BioGRID) [PMID 32877691]; MTRF1L (BioGRID) [PMID 32877691]; MTRFR (BioGRID) [PMID 32877691]; MYC (BioGRID) [PMID 35013218]; MYCN (BioGRID) [PMID 35013218]; MZF1 (BioGRID) [PMID 33961781]; NARS2 (BioGRID) [PMID 33961781]; NGRN (BioGRID) [PMID 32877691]; NR3C1 (BioGRID) [PMID 31182584]; NSUN4 (BioGRID) [PMID 33961781]; NUDT19 (BioGRID) [PMID 33961781]; NXF1 (BioGRID) [PMID 29395067]; OGDHL (BioGRID) [PMID 33961781]; OTC (BioGRID) [PMID 32877691]; PARL (IntAct/BioGRID) [PMID 31617661]; PARS2 (BioGRID) [PMID 33961781]; PCCA (BioGRID) [PMID 33961781]; PCCB (BioGRID) [PMID 33961781]; PDGFB (IntAct/BioGRID) [PMID 28514442, 33961781].
MRPS24 interacts with PDHA1 (BioGRID) [PMID 34079125]; PDK1 (IntAct/BioGRID) [PMID 29568061]; PDSS2 (BioGRID) [PMID 33961781]; PMPCA (BioGRID) [PMID 32877691]; PMPCB (BioGRID) [PMID 32877691]; POLG (BioGRID) [PMID 33961781]; POLRMT (BioGRID) [PMID 33961781]; PPOX (BioGRID) [PMID 33961781]; PREPL (BioGRID) [PMID 33961781]; PRORP (BioGRID) [PMID 33961781]; PTCD3 (IntAct/BioGRID) [PMID 32737313, 33961781]; RANBP10 (BioGRID) [PMID 33961781]; RBM39 (BioGRID) [PMID 35271311]; RBM42 (IntAct/BioGRID) [PMID 28514442]; RBM47 (BioGRID) [PMID 33961781]; RBMS2 (BioGRID) [PMID 33961781]; RC3H1 (BioGRID) [PMID 30209976]; RECQL4 (BioGRID) [PMID 29229926]; REXO4 (BioGRID) [PMID 33961781]; RHOG (BioGRID) [PMID 31871319]; RMND1 (BioGRID) [PMID 32877691]; RMND5A (BioGRID) [PMID 33961781]; RPL10 (BioGRID) [PMID 33961781]; RPL13 (BioGRID) [PMID 26186194]; RPL17 (BioGRID) [PMID 33961781].
MRPS24 interacts with RPL18 (BioGRID) [PMID 33961781]; RPL23A (BioGRID) [PMID 33961781]; RPL35 (BioGRID) [PMID 33961781]; RPL36AL (BioGRID) [PMID 33961781]; RPL4 (BioGRID) [PMID 33961781]; RPL6 (BioGRID) [PMID 26186194, 33961781]; RPS8 (BioGRID) [PMID 26186194, 33961781]; RPS9 (BioGRID) [PMID 33961781]; RPUSD3 (BioGRID) [PMID 32877691, 33961781]; RPUSD4 (BioGRID) [PMID 32877691]; RSAD1 (BioGRID) [PMID 33961781]; SARDH (BioGRID) [PMID 33961781]; SERBP1 (BioGRID) [PMID 28695742]; SLC25A51 (BioGRID) [PMID 32877691]; SLIRP (BioGRID) [PMID 32877691]; SNRNP70 (BioGRID) [PMID 29802200, 33961781]; SRP14 (BioGRID) [PMID 33961781]; SRSF1 (BioGRID) [PMID 33961781]; SRSF3 (BioGRID) [PMID 33961781]; SRSF6 (BioGRID) [PMID 33961781]; SRSF7 (BioGRID) [PMID 33961781]; SSBP1 (BioGRID) [PMID 32877691]; SURF1 (BioGRID) [PMID 32877691]; SURF6 (BioGRID) [PMID 33961781]; SYNCRIP (BioGRID) [PMID 33961781].
MRPS24 interacts with TACO1 (BioGRID) [PMID 32877691]; TARS2 (BioGRID) [PMID 33961781]; TBRG4 (BioGRID) [PMID 32877691]; TEFM (BioGRID) [PMID 32877691]; TFAM (IntAct/BioGRID) [PMID 22453275, 32877691]; THAP3 (BioGRID) [PMID 33961781]; TIMM29 (BioGRID) [PMID 32877691]; TMEM70 (BioGRID) [PMID 32877691]; TMLHE (BioGRID) [PMID 33961781]; TRA2A (BioGRID) [PMID 26186194, 33961781]; TRAP1 (BioGRID) [PMID 34079125]; TRIM28 (BioGRID) [PMID 29955894]; TRMT10B (IntAct/BioGRID) [PMID 26186194, 28514442, 33961781]; TRMT61B (IntAct/BioGRID) [PMID 29568061]; TRUB2 (BioGRID) [PMID 32877691]; TSFM (BioGRID) [PMID 32877691]; TUBGCP4 (BioGRID) [PMID 23443559]; TUFM (BioGRID) [PMID 32877691]; UFL1 (BioGRID) [PMID 32807901]; VARS2 (BioGRID) [PMID 33961781]; VWA8 (BioGRID) [PMID 32877691, 33961781]; WDR26 (BioGRID) [PMID 33961781]; WDR70 (BioGRID) [PMID 24981860]; XRN2 (BioGRID) [PMID 29395067]; YBX1 (BioGRID) [PMID 33961781].
MRPS24 interacts with YPEL5 (BioGRID) [PMID 24981860]; ZBTB48 (IntAct/BioGRID) [PMID 28514442, 33961781]; ZC3H3 (BioGRID) [PMID 26186194, 33961781]; ZC3HAV1 (BioGRID) [PMID 29395067, 33961781]; ZFC3H1 (IntAct/BioGRID) [PMID 28514442, 33961781]; ZKSCAN8 (BioGRID) [PMID 33961781]; ZMYND19 (BioGRID) [PMID 33961781]; ZNF133 (BioGRID) [PMID 33961781]; ZNF17 (BioGRID) [PMID 33961781]; ZNF263 (IntAct/BioGRID) [PMID 28514442, 33961781]; ZNF324B (IntAct/BioGRID) [PMID 28514442, 33961781]; ZNF331 (IntAct/BioGRID) [PMID 28514442, 33961781]; ZNF460 (BioGRID) [PMID 33961781]; ZNF556 (IntAct/BioGRID) [PMID 28514442, 33961781]; ZNF574 (BioGRID) [PMID 33961781]; ZNF707 (BioGRID) [PMID 26186194, 33961781]; ZRANB1 (BioGRID) [PMID 35944360]; ZZEF1 (IntAct/BioGRID) [PMID 28514442, 33961781].
MRPS24 is in a complex with AURKAIP1 (IntAct) [PMID 14681455, 25838379, 26789594, 27023846]; CHCHD1 (IntAct) [PMID 14681455, 25838379, 26789594, 27023846]; DAP3 (IntAct/CORUM) [PMID 14681386, 14681455, 25838379, 26789594, 27023846]; KGD4 (CORUM) [PMID 14681386]; LACTB (CORUM) [PMID 14681386]; MRPL1 (CORUM) [PMID 14681386]; MRPL10 (CORUM) [PMID 14681386]; MRPL11 (CORUM) [PMID 14681386]; MRPL12 (CORUM) [PMID 14681386]; MRPL13 (CORUM) [PMID 14681386]; MRPL14 (CORUM) [PMID 14681386]; MRPL15 (CORUM) [PMID 14681386]; MRPL16 (CORUM) [PMID 14681386]; MRPL17 (CORUM) [PMID 14681386]; MRPL18 (CORUM) [PMID 14681386]; MRPL19 (CORUM) [PMID 14681386]; MRPL2 (CORUM) [PMID 14681386]; MRPL20 (CORUM) [PMID 14681386]; MRPL21 (CORUM) [PMID 14681386]; MRPL22 (CORUM) [PMID 14681386]; MRPL23 (CORUM) [PMID 14681386]; MRPL24 (CORUM) [PMID 14681386]; MRPL27 (CORUM) [PMID 14681386]; MRPL28 (CORUM) [PMID 14681386]; MRPL3 (CORUM) [PMID 14681386].
MRPS24 is in a complex with MRPL30 (CORUM) [PMID 14681386]; MRPL32 (CORUM) [PMID 14681386]; MRPL33 (CORUM) [PMID 14681386]; MRPL34 (CORUM) [PMID 14681386]; MRPL35 (CORUM) [PMID 14681386]; MRPL36 (CORUM) [PMID 14681386]; MRPL37 (CORUM) [PMID 14681386]; MRPL38 (CORUM) [PMID 14681386]; MRPL39 (CORUM) [PMID 14681386]; MRPL4 (CORUM) [PMID 14681386]; MRPL40 (CORUM) [PMID 14681386]; MRPL41 (CORUM) [PMID 14681386]; MRPL42 (CORUM) [PMID 14681386]; MRPL43 (CORUM) [PMID 14681386]; MRPL44 (CORUM) [PMID 14681386]; MRPL45 (CORUM) [PMID 14681386]; MRPL46 (CORUM) [PMID 14681386]; MRPL47 (CORUM) [PMID 14681386]; MRPL48 (CORUM) [PMID 14681386]; MRPL49 (CORUM) [PMID 14681386]; MRPL50 (CORUM) [PMID 14681386]; MRPL51 (CORUM) [PMID 14681386]; MRPL52 (CORUM) [PMID 14681386]; MRPL53 (CORUM) [PMID 14681386]; MRPL54 (CORUM) [PMID 14681386].
MRPS24 is in a complex with MRPL55 (CORUM) [PMID 14681386]; MRPL9 (CORUM) [PMID 14681386]; MRPS10 (IntAct/CORUM) [PMID 14681386, 14681455, 25838379, 26789594, 27023846]; MRPS11 (IntAct/CORUM) [PMID 14681386, 14681455, 25838379, 26789594, 27023846]; MRPS12 (IntAct/CORUM) [PMID 14681386, 14681455, 25838379, 26789594, 27023846]; MRPS14 (IntAct/CORUM) [PMID 14681386, 14681455, 25838379, 26789594, 27023846]; MRPS15 (IntAct/CORUM) [PMID 14681386, 14681455, 25838379, 26789594, 27023846]; MRPS16 (IntAct/CORUM) [PMID 14681386, 14681455, 25838379, 26789594, 27023846]; MRPS17 (IntAct/CORUM) [PMID 14681386, 14681455, 25838379, 26789594, 27023846]; MRPS18A (CORUM) [PMID 14681386]; MRPS18B (IntAct/CORUM) [PMID 14681386, 14681455, 25838379, 26789594, 27023846]; MRPS18C (IntAct/CORUM) [PMID 14681386, 14681455, 25838379, 26789594, 27023846]; MRPS2 (IntAct/CORUM) [PMID 14681386, 14681455, 25838379, 26789594, 27023846]; MRPS21 (IntAct/CORUM) [PMID 14681386, 14681455, 25838379, 26789594, 27023846]; MRPS22 (IntAct/CORUM) [PMID 14681386, 14681455, 25838379, 26789594, 27023846]; MRPS23 (IntAct/CORUM) [PMID 14681386, 14681455, 25838379, 26789594, 27023846]; MRPS25 (IntAct/CORUM) [PMID 14681386, 14681455, 25838379, 26789594, 27023846]; MRPS26 (IntAct/CORUM) [PMID 14681386, 14681455, 25838379, 26789594, 27023846]; MRPS27 (IntAct/CORUM) [PMID 14681386, 14681455, 25838379, 26789594, 27023846]; MRPS28 (IntAct/CORUM) [PMID 14681386, 14681455, 25838379, 26789594, 27023846]; MRPS30 (CORUM) [PMID 14681386]; MRPS31 (IntAct/CORUM) [PMID 14681386, 14681455, 25838379, 26789594, 27023846]; MRPS33 (IntAct/CORUM) [PMID 14681386, 14681455, 25838379, 26789594, 27023846]; MRPS34 (IntAct/CORUM) [PMID 14681386, 14681455, 25838379, 26789594, 27023846]; MRPS35 (IntAct/CORUM) [PMID 14681386, 14681455, 25838379, 26789594, 27023846].
MRPS24 is in a complex with MRPS5 (IntAct/CORUM) [PMID 14681386, 14681455, 25838379, 26789594, 27023846]; MRPS6 (IntAct/CORUM) [PMID 14681386, 14681455, 25838379, 26789594, 27023846]; MRPS7 (IntAct/CORUM) [PMID 14681386, 14681455, 25838379, 26789594, 27023846]; MRPS9 (IntAct/CORUM) [PMID 14681386, 14681455, 25838379, 26789594, 27023846]; PTCD3 (IntAct) [PMID 14681455, 25838379, 26789594, 27023846].